# Benign neoplasm of breast

Organism: Homo sapiens
Source: DisGeNET, all sources
Class: Neoplastic Process

Score below 0.1, mostly text-mined (46):
BRCA1, KLK3, AR, BRCA2, BTG1, CDC25C, CDKN1A, CDKN2A, CST6, CTAG1B, DDT, ESR2, FANCD2, GUCY1B1, HPN, MGMT, MMP11, MUC1, OCA2, PLK1, PRL, PRLR, RPLP2, S100A4, SPP1,
SST, TERT, TGFB1, THRA, TIMP1, MYOM2, NR1D1, MED12, STUB1, PGRMC2, CARM1, PGRMC1, RASSF1, SLC12A9, TMPRSS3, MARCHF10, CTAG1A, MIR29B1, MIR29B2, MIR34A, H3P10

UMLS: C0346156
